Transcription factor: NFIB (nuclear factor I B)
Species: Homo sapiens
Database: ChEA3 tissue library, upper GI
Content: genes co-expressed with the factor in samples of this tissue

Co-expressed genes (300):
FSTL1 NREP MEST POSTN COL5A1 OSR1 MARCKS PAMR1 ZEB2 RHOBTB3 MTRNR2L12 CACHD1 RP11-762H8.2 DCN NDUFB4P1 SPARC GCM2 NXT1P1 SLC25A39P1 RPA4 CTD-3066C23.1 VIM RTL8C RPL9P31 OLFML3
NRK MYL12BP2 PCDH18 KRTAP5-4 NPIPB6 RP11-1042B17.2 VCAN CDH11 LGALS1 DAQB-143M3.10 GPR63 TMPRSS7 LUM CNTN6 ROBO2 DDO RP11-417L14.1 ADAMTS5 ADD3 CCR10 SCNM1 FNDC5 NFIA HOXA5 BARX1
BPTF LY6G6E RP11-781E19.1 IZUMO2 TCF21 TPTE2P1 EEF1A1P36 MCC CTSC SGCD FBN2 COL1A1 OGN TTC3 TIMP2 RCBTB2 PTX3 COPG2 CCND2 SPOP GLI3 COL1A2 ZCCHC8 SLIT2 COL5A2
LMO4 YWHAZP6 HMGN1P10 GPATCH2 MAMSTR RIPOR2 NR2F2 TIAM2 COL3A1 THY1 ZNF781 RAP2A C14orf93 RPL32P26 ZNF627 CPAMD8 TBC1D3I SEPTIN11 FAM114A2 MAP10 PHF12 CCDC68 ARHGAP42 RP11-848G14.5 PCDH10
COL16A1 RPL23AP43 PBX1 COL11A1 COLEC12 GPM6B ADAMTS3 ZNF625 ECD RP11-366M4.17 MTRF1LP1 TMEM168 PIEZO2 RP11-348H3.2 MEIS1 ZNF503 CHCHD2P3 FBN1 MTND1P15 GPC3 GTF2H2 ANTXR1 CFAP418 MS4A2 ITM2A
PTN CEP78 TCF12 TUBBP9 LHFPL6 LDB2 SGCE RP11-15B17.2 RP11-156G14.6 BIVM KLHL20 ISLR RP1-296G17.3 AC111200.2 RASL11B NR2F1 RPL5P7 ZNF181 SULF1 GPX8 CTB-50L17.14 MZT1 CFAP97 CALU ZFP1
PMF1 RPS12 RP11-457M11.6 WTIP FIP1L1 COL15A1 PDGFRA PLPP3 KCNA4 RBMS2 CDO1 TMEM98 FAM163A PSMC1P5 MFAP4 ZNF532 VCAM1 EFNA5 RUNX1T1 RP1-140K8.2 CDK6 HOXB6 MXRA5 RPL24 BDNF
PTCH1 AC027612.6 PLAC9 EMSY CAPN6 ATG10 MMP16 SPACA1 FGFR1 RP11-747I9.1 BAZ2B LRRC17 YTHDF2P1 NLGN1 ARSK PCDH7 MATN2 DNLZ ARHGAP28 LIG3 CD81 PEG3 TCF4 UQCRBP1 LAPTM4A
ELN CTD-2015H6.2 POU5F1B GFRA1 DDX59 ANGPT4 SLITRK6 AMD1P3 ELOB ANAPC11 PALM MEX3B ANGPT1 HOXA3 DPH5 ZNF148 RPL24P4 YPEL5P2 TWIST2 RPS27P23 PDGFRB HAPLN1 CLEC2B RPS3A DLC1
CALD1 RRP15 SLC14A2 FZD7 ZNF827 PRICKLE1 REV1 CCDC8 LRIG2 IL11RA ZSCAN9 SEC31B ASB8 BLMH PLXDC1 MAN1C1 HCFC2 ROBO1 FER PCLAF LTBP4 EFEMP2 EMP3 GSTM5 FAM209A
N4BP2 COL14A1 BTF3P7 RPLP2 SLC13A4 RBM39 BCL9 NCOA1 STOML1 VSTM4 SEMA3D RP11-275I14.2 BTG3 ADAMTS2 ARRDC3 CD63 RPS25 GUCA1A CEP170 RP11-331G2.6 QPRT COX16 NDUFA11 ASZ1 ATP1B2
EIF3L ST8SIA2 SESTD1 PCDHGC3 RP11-673C5.1 ZNRF2P2 RP11-512F24.1 ADGRL3 HMGN2 CYYR1 CPED1 GLT8D2 NKTR MTRNR2L11 PCDHGA1 GPC6 DMAC1 LRRC37A2 C1QL1 RPAIN NSUN6 HOXB3 RP11-124L9.2 VWDE ZNF493
